Gene list: abnormal adipose tissue distribution
Species: Mus musculus (genes given as human orthologs)
Database: Harmonizome dataset MPO Gene-Phenotype Associations
Description: alterations in the normal placement of body fat (Mammalian Phenotype Ontology, MP_0000013)
Link: http://www.informatics.jax.org/searches/Phat.cgi?id=MP:0000013
Set type: phenotype
Association: gene-phenotype associations from phenotyping studies of knockout mice
Measurement: association by various assays depending on phenotype

Genes (11):
NPR3, PPARG, FLT4, TGFA, SCG5, NEIL1, SMTN, COL1A1, SLC32A1, FSTL3, PYY
